# MP:0010766 abnormal NK cell physiology

Organism: Mus musculus
Source: Enrichr library MGI Mammalian Phenotype 2017
Set type: genes associated with a phenotype

Genes (46):
Atf2 Bloc1s6 Cd244a Cd247 Cebpg Cx3cr1 Cxcr4 Elf4 Ets1 Fasl Fas Fcer1g Flt3 Fyn Gadd45g Gfi1 Gzmb Ifnar1 Ifng Il12b Il15ra Il21r Irak4 Lcp2 Lgmn
Lrba Lyst Myd88 Myc Npc2 Oca2 Plcg2 Ppp3cb Prkdc Ptprc S1pr5 Stat1 Stat4 Tap2 Tapbp Tbx21 Ticam1 Tlr3 Tlr9 Txnip Xpa
